# negative regulation of nuclear-transcribed mRNA catabolic process, nonsense-mediated decay (GO:2000623)

Organism: Homo sapiens
Source: miEAA, GO Annotations indirect mature

microRNAs (152):
hsa-miR-20b-5p, hsa-miR-744-5p, hsa-miR-3622b-5p, hsa-miR-5571-5p, hsa-miR-7111-3p, hsa-miR-20a-5p, hsa-miR-7-2-3p, hsa-miR-93-5p, hsa-miR-301a-5p, hsa-miR-4720-5p, hsa-miR-4480, hsa-miR-423-5p, hsa-miR-4428, hsa-miR-520g-3p, hsa-miR-4282, hsa-miR-8089, hsa-miR-4685-3p, hsa-miR-8054, hsa-miR-1256, hsa-miR-34c-5p, hsa-miR-3118, hsa-miR-5698, hsa-miR-3124-3p, hsa-miR-200c-3p, hsa-miR-877-3p,
hsa-miR-7111-5p, hsa-miR-4799-3p, hsa-miR-17-5p, hsa-miR-5588-5p, hsa-miR-4641, hsa-miR-5010-5p, hsa-miR-183-3p, hsa-miR-3661, hsa-miR-6780a-3p, hsa-miR-4452, hsa-miR-1275, hsa-miR-548k, hsa-miR-146a-3p, hsa-miR-221-5p, hsa-miR-888-3p, hsa-miR-520h, hsa-miR-548t-5p, hsa-miR-4690-3p, hsa-miR-6832-3p, hsa-miR-548n, hsa-miR-204-5p, hsa-miR-6844, hsa-miR-510-3p, hsa-miR-10a-5p, hsa-miR-30a-5p,
hsa-miR-8088, hsa-miR-6881-3p, hsa-miR-6505-3p, hsa-let-7b-5p, hsa-miR-10b-5p, hsa-miR-5193, hsa-miR-5088-3p, hsa-miR-141-3p, hsa-miR-200b-3p, hsa-miR-631, hsa-miR-3144-5p, hsa-miR-5197-3p, hsa-miR-3649, hsa-miR-526b-5p, hsa-miR-193b-5p, hsa-miR-504-5p, hsa-miR-1227-3p, hsa-miR-4667-5p, hsa-miR-637, hsa-miR-519d-3p, hsa-miR-625-5p, hsa-miR-4314, hsa-miR-3164, hsa-miR-4999-5p, hsa-miR-181a-5p,
hsa-miR-3973, hsa-miR-561-3p, hsa-miR-526b-3p, hsa-miR-429, hsa-miR-423-3p, hsa-miR-3191-5p, hsa-miR-1260a, hsa-miR-2467-3p, hsa-miR-6870-5p, hsa-miR-548e-5p, hsa-miR-4653-5p, hsa-miR-106b-5p, hsa-miR-4307, hsa-miR-211-5p, hsa-miR-4700-5p, hsa-miR-125b-5p, hsa-miR-4287, hsa-miR-18a-3p, hsa-miR-6734-3p, hsa-miR-4659a-3p, hsa-miR-134-5p, hsa-miR-149-5p, hsa-miR-545-5p, hsa-miR-1238-3p, hsa-miR-6820-3p,
hsa-miR-4742-3p, hsa-miR-485-5p, hsa-miR-615-3p, hsa-miR-1295a, hsa-miR-17-3p, hsa-miR-4665-5p, hsa-miR-630, hsa-miR-1252-5p, hsa-miR-4252, hsa-miR-758-3p, hsa-miR-1295b-3p, hsa-miR-4490, hsa-miR-186-3p, hsa-miR-6778-3p, hsa-miR-101-3p, hsa-miR-8073, hsa-miR-320b, hsa-miR-670-3p, hsa-miR-7-1-3p, hsa-miR-144-3p, hsa-miR-34a-3p, hsa-miR-5685, hsa-miR-1278, hsa-miR-4659b-3p, hsa-miR-617,
hsa-miR-4537, hsa-miR-449c-3p, hsa-miR-4525, hsa-miR-200a-3p, hsa-miR-6808-3p, hsa-miR-3921, hsa-miR-432-5p, hsa-miR-4723-5p, hsa-miR-4635, hsa-miR-548av-5p, hsa-miR-652-3p, hsa-miR-548c-3p, hsa-miR-7155-5p, hsa-miR-6499-3p, hsa-miR-3170, hsa-miR-193b-3p, hsa-miR-6749-3p, hsa-miR-6884-5p, hsa-miR-106a-5p, hsa-miR-4778-3p, hsa-miR-492, hsa-miR-548az-5p, hsa-miR-150-5p, hsa-miR-4705, hsa-miR-301b-5p,
hsa-miR-6855-5p, hsa-miR-3684
